# cell cortex of growing cell tip

Organism: Aspergillus nidulans FGSC A4
Source: Gene Ontology annotations
Aspect: cellular component
Evidence codes: IEA electronic annotation

Any cell cortex that is part of a growing cell tip.

Genes annotated directly (1):
- kin1 (protein kin1): is active in, IEA

Identifier: GO:1902716
Synonyms: cell cortex of growing cell end
Parent terms: is a cell cortex of cell tip; part of growing cell tip
